# intercellular canaliculus

Organism: Canis lupus familiaris
Source: Gene Ontology annotations
Aspect: cellular component
Evidence codes: IBA biological aspect of ancestor; IEA electronic annotation

An extremely narrow tubular channel located between adjacent cells. An instance of this is the secretory canaliculi occurring between adjacent parietal cells in the gastric mucosa of vertebrates.

Genes annotated directly (4):
- ABCB11 (ATP binding cassette subfamily B member 11): located in, IEA
- ABCB4 (ATP binding cassette subfamily B member 4): located in, IEA
- ABCC2 (ATP binding cassette subfamily C member 2): located in, IEA
- STARD10 (StAR related lipid transfer domain containing 10): is active in, IBA | located in, IEA

Identifier: GO:0046581
Parent terms: is a cell-cell junction
